regulation of lipid metabolic process
Homo sapiens, Gene Ontology annotations

Any process that modulates the frequency, rate or extent of the chemical reactions and pathways involving lipids.

Identifier: GO:0019216
Synonyms: regulation of lipid metabolism
Parent terms: is a regulation of primary metabolic process
Regulates: regulates lipid metabolic process
Child terms with annotated genes: regulation of fatty acid metabolic process (107); regulation of steroid metabolic process (103); regulation of isoprenoid metabolic process (4); negative regulation of lipid metabolic process (114); positive regulation of lipid metabolic process (142); regulation of lipid biosynthetic process (200); regulation of lipid catabolic process (66); regulation of lipoprotein lipid oxidation (2); regulation of triglyceride metabolic process (41); regulation of phospholipid metabolic process (39)
Aspect: biological process
Evidence codes: IBA biological aspect of ancestor; IDA direct assay; IEA electronic annotation; IMP mutant phenotype; ISS sequence or structural similarity; NAS non-traceable author statement; TAS traceable author statement

Genes annotated directly (19):
- ABCA7 (ATP binding cassette subfamily A member 7): involved in, ISS (occurs in brain)
- ANGPTL8 (angiopoietin like 8): involved in, IDA PMID:25417115; IEA; IBA
- EDF1 (endothelial differentiation related factor 1): involved in, TAS PMID:12040021
- FABP1 (fatty acid binding protein 1): involved in, TAS
- HELZ2 (helicase with zinc finger 2): involved in, IDA PMID:41446920; IEA
- HNF4A (hepatocyte nuclear factor 4 alpha): involved in, IDA PMID:10551874
- IRS2 (insulin receptor substrate 2): involved in, TAS PMID:16814735
- LACTB (lactamase beta): involved in, IDA PMID:28329758; IBA
- MACROH2A1 (macroH2A.1 histone): involved in, IMP (occurs in hepatocyte) PMID:25526730
- PLCG2 (phospholipase C gamma 2): acts upstream of, IMP (occurs in mature microglial cell; part of cellular response to lipid) PMID:32514138
- PLPP1 (phospholipid phosphatase 1): involved in, NAS PMID:9468526
- PRKAA2 (protein kinase AMP-activated catalytic subunit alpha 2): involved in, IMP PMID:34887495
- PSAP (prosaposin): involved in, IBA
- PSAPL1 (prosaposin like 1): involved in, IBA
- RNF213 (ring finger protein 213): involved in, IDA PMID:30705059
- RXRA (retinoid X receptor alpha): involved in, TAS
- SERPINA3 (serpin family A member 3): involved in, NAS PMID:11835318
- TM6SF2 (transmembrane 6 superfamily member 2): involved in, IDA PMID:24927523; IBA
- TREM2 (triggering receptor expressed on myeloid cells 2): acts upstream of, IMP (occurs in mature microglial cell; part of cellular response to lipid) PMID:32514138

Genes annotated directly: involved in, ISS; IEA (10):
- ADIPOR1 (adiponectin receptor 1)
- ZFP69 (ZFP69 zinc finger protein)
- NR1D1 (nuclear receptor subfamily 1 group D member 1)
- CERS2 (ceramide synthase 2)
- GPS2 (G protein pathway suppressor 2)
- ZFP92 (ZFP92 zinc finger protein)
- NR1D2 (nuclear receptor subfamily 1 group D member 2)
- NCOA2 (nuclear receptor coactivator 2)
- SIRT6 (sirtuin 6)
- C1QTNF2 (C1q and TNF related 2)

Genes annotated directly: involved in, IEA (4):
SPHK2, SCP2, MTOR, SPHK1

Genes annotated directly: involved in, ISS (4):
BBS4, FGFR4, ID2, RUBCNL

Further genes annotated to more specific terms (299):
ABCA2, ABCA3, ABCB11, ABCD1, ABCD2, ABCG1, ABCG4, ABHD5, ABHD6, ACACB, ACADL, ACADVL, ACSL3, ADIPOQ, ADM, ADORA1, ADRA2A, ADRB3, AGT, AGTR1, AKR1C3, AKT1, AKT2, ALK, ANGPTL3,
ANGPTL4, APOA1, APOA2, APOA4, APOA5, APOC1, APOC2, APOC3, APOD, APOE, APOH, APPL2, AQP8, ARV1, ASAH1, ASXL3, AVIL, AVP, AVPR1A, BCKDK, BGLAP, BMP2, BMP5, BMP6, BRCA1,
BSCL2, C1QTNF5, C3, CAPN2, CARTPT, CAV1, CCDC3, CD74, CEACAM1, CES1, CGA, CH25H, CHLSN, CHP1, CHRM5, CIDEA, CIDEB, CIDEC, CLCN2, CLSTN3, CNEP1R1, COP1, CPT1A, CREB1, CREBL2,
CTDNEP1, CYP7A1, DAB2, DAGLB, DCAF5, DGAT2, DGKH, DGKQ, DISP3, DKK3, DKKL1, DNAJC19, EDN1, EDN2, EEF1A2, EGR1, EIF6, ELOVL5, ENDOU, ENPP7, EPHX2, ERLIN1, ERLIN2, ETFBKMT, FABP3,
FABP5, FAM120A, FAM120A2P, FANCD2OS, FBXW7, FGF1, FGF19, FMO5, FSHB, GAL, GDF15, GFI1, GGCX, GHSR, GIP, GLTP, GNAI1, GNB3, GPER1, GPIHBP1, GPLD1, GPR146, GPRC6A, GRPEL2, H6PD,
HCAR1, HCAR2, HCAR3, HPGD, HSD17B13, HTR2A, HTR2B, HTR2C, HULC, IFNG, IGFBP7, IL1B, INS, INSIG1, IRS1, KAT2B, KAT5, KIF12, KLHL25, KPNB1, LDLR, LDLRAP1, LEP, LONP2, LPCAT3,
LPGAT1, LPIN1, MAPK1, MARCHF6, MBOAT7, MBTPS1, MBTPS2, MC2R, MFSD2A, MID1IP1, MIR1-1, MIR127, MIR132, MIR16-1, MIR182, MIR185, MIR192, MIR195, MIR204, MIR206, MIR27A, MIR27B, MIR29B1, MIR30C1, MIR33A,
MIR342, MIR548P, MIR766, MIR9-1, MIR96, MIR98, MLST8, MLXIPL, MLYCD, MTLN, MTMR1, MTMR2, MTMR3, MTMR9, NCOR1, NFKB1, NME1, NPC2, NR0B1, NR1H2, NR1H3, NR1H4, NR5A1, NR5A2, ORMDL1,
ORMDL2, ORMDL3, PAK4, PANK2, PAQR3, PAQR4, PCK1, PDE3B, PDGFA, PDGFB, PDK1, PDK2, PDK3, PDK4, PDP1, PDPR, PGK1, PHB2, PIBF1, PITPNM1, PITPNM2, PLA2G3, PLA2G6, PLAA, PLCH2,
PLIN1, PLIN5, PNPLA2, POMC, POR, PPARA, PPARD, PPARG, PPARGC1A, PRKAA1, PRKACA, PRKAG2, PRKCD, PRMT3, PROX1, PTGS2, QKI, RAB38, RARRES2, RDH10, REST, RORA, RORC, RPTOR, SAMD8,
SCAP, SCARB1, SCARB2, SCT, SEC14L2, SGMS1, SIK1, SIRT1, SIRT2, SIRT3, SIRT4, SLC22A13, SLC27A1, SLC45A3, SNAI1, SNAI2, SORBS1, SORL1, SOX9, SPATA18, SREBF1, SREBF2, SRSF1, STAR, STARD4,
STUB1, TAFAZZIN, THRSP, TMX1, TNF, TPK1, TRIB3, TSPO, TTC39B, TWIST1, TYSND1, UBR4, UGT1A1, UGT1A10, UGT1A3, UGT1A4, UGT1A6, UGT1A7, UGT1A8, UGT1A9, WDTC1, WNT4, XBP1, ZBTB20
